# MTERF3 (mitochondrial transcription termination factor 3)

Organism: Homo sapiens
Source: ChEA3 tissue library, other lower GI
Content: genes co-expressed with the factor in samples of this tissue

Co-expressed genes (300):
ETAA1, VCPKMT, RP3-468K18.6, ZBTB6, BMI1, BBS10, AC069282.6, POLI, TRUB1, CALM2P2, LIG4, RANBP6, GNPDA2, VN1R83P, CGGBP1, TAS2R20, ZBTB33, DIMT1, CCNJ, CATSPERE, FAM76B, CTD-2623N2.3, TRIM60P18, IPO7, TRMT13,
IFT80, METTL4, RP11-64D22.1, PURB, CBFB, MICU2, DCAF17, B3GALNT1, CTC-493P15.2, SFPQ, IGIP, ZNF449, AC008914.1, GOLT1B, RBAK, SOCS4, TIGD7, WDR5B, TRAPPC6B, AC008746.5, ZNF25, PEX3, RNF146, MYSM1, GTF2H2C_2,
NXT2, RP13-210D15.8, RP3-382I10.7, GOLGA8J, UBA3, LYSMD3, UBE2E1, TMEM263, FBXO11, ORMDL1, RNFT1, VN1R81P, FAM199X, SLC22A16, RWDD4, RAD23B, FPGT, RP11-110I1.5, DENR, ZBTB26, NDFIP1, TSLIG3B, ELOCP19, ZNF10, PRPS1P2,
FOXD4L5, CTAGE7P, ARL6, CCDC82, TBC1D15, CNEP1R1, GTF2A1, SPCS3, SYNCRIP, ZNF770, ANKRD13C, EFCAB7, MTX3, CCNC, CHIC1, OSTCP1, SLC25A36, ALG6, ERGIC2, PRPF39, RP11-724O16.1, RBM45, UFM1, PCNP, VPS26A,
DDX6, RP4-800G7.3, RP11-686D22.3, TAF5, MANEA, SRSF10, UBA5, ZRANB2, SCOC, RP11-397J20.1, GOPC, ZDHHC17, UBE2D3, MIS12, ACTR2, BCLAF1, RP11-488L18.4, CHORDC1, EPM2AIP1, TRAPPC13, UBE2K, COPS2, FCF1P2, ATG4C, SLC25A40,
SGPP1, RIMOC1, CTD-2561J22.2, MIER1, AACSP1, RAB5A, STAM2, LRRC39, THOC1, RIOK2, NR2C1, RP11-526D8.11, PP2D1, TTC14, CTD-2331H12.5, SMARCAD1, SPIN3, FMR1, PAN3, MSANTD2, TMEM123, ZFP2, NFYB, PCMTD2, STXBP3,
PAIP1P1, PPP1CB, BIVM, TMED10, SLC19A2, ZNF670, GABPA, IMPACT, PATE2, AP1S2, ZBTB1, ZNF354C, NUFIP2, ZNF326, ZNF182, IMPG1, RP11-255H23.5, RP11-603J24.9, CTD-2062F14.2, NAA16, YAP1, IKZF5, SMIM13, VAMP4, ERI1,
RP11-562I5.1, TUBE1, ZFP69, DSCC1, TMX3, LRRC70, CNOT6, ATAD1, POLG2, ZXDB, ARL13A, ZBED8, HAUS6, LARP4, EIF4EP1, MARCHF5, RP11-258C19.4, RP11-611L7.2, RP11-242D8.2, ZNF107, QKI, FAM8A1, RP11-517P14.7, FKTN, LONRF1,
TIPRL, AC079753.4, NOXRED1, PDIK1L, ZNF878, SEPTIN14, RP11-192M23.1, FAR1, USPL1, ZNF92, ZNF146, CH17-258A22.4, PPP2R5E, SLC35A5, CTA-246H3.11, TMEM167A, TGDS, HNRNPA3, MBLAC2, ARPP19, RB1, RP11-562I5.2, DNAAF2, RFXAP, FASTKD3,
SAR1A, UHMK1, POT1, BNIP3P17, GXYLT1, ELMOD2, GPR180, CLDN12, FGFR1OP2, RP11-382D8.3, FAM13B, TAS2R6P, SYPL1, HSDL1, ZFP1, PRPF40A, UBE2D1, TEX30, ERVFRD-3, RNF139, TLCD4-RWDD3, YWHAZP4, ZMPSTE24, INTS2, SLC35B3,
PCMTD1, WDR35, EIF3EP1, RCOR3, ABCE1, CDC7, ALKBH8, DCK, ZNF117, SLC30A6, DCUN1D4, ZNF572, CDC50A, PRKAR1A, CAPZA1, BCAS2, AC005517.3, RP11-326C3.16, CTD-2248H3.1, KYAT3, ZNF443, WDSUB1, PDE6C, SLC25A46, ZHX1,
TWF1, RP11-573M3.3, BMS1P16, RP11-30L15.4, SPATA9, SPATA31H1, CBR4, INTS13, CCDC117, CDC42, APPBP2, SRP9, TAF1A, YIPF6, TIA1, SLC68A2P, ZNF680, ZNF726, GORAB, EMC2, RANP4, CARF, E2F6, NAPB, SAXO6
